GO term: N-acetyltaurine hydrolase activity
Species: Macaca mulatta
Database: Gene Ontology annotations
Description: Catalysis of the reaction: N-acetyltaurine + H2O = acetate + taurine.
Identifier: GO:0141215
Parent terms: is a hydrolase activity, acting on ester bonds
Aspect: molecular function
Evidence codes: IEA electronic annotation

Genes annotated directly (1):
- PTER (phosphotriesterase related): enables, IEA
